Organism: Homo sapiens
Source: miEAA, miRTarBase mature

microRNAs (33):
hsa-let-7c-3p hsa-miR-1276 hsa-miR-2053 hsa-miR-3120-3p hsa-miR-3127-3p hsa-miR-3680-3p hsa-miR-412-3p hsa-miR-4424 hsa-miR-450b-5p hsa-miR-4659a-3p hsa-miR-4659b-3p hsa-miR-507 hsa-miR-520d-5p hsa-miR-524-5p hsa-miR-548a-3p hsa-miR-548ar-3p hsa-miR-548az-3p hsa-miR-548e-3p hsa-miR-548f-3p hsa-miR-548g-3p hsa-miR-557 hsa-miR-5582-3p hsa-miR-5589-3p hsa-miR-6076 hsa-miR-630
hsa-miR-6754-3p hsa-miR-6756-3p hsa-miR-6797-3p hsa-miR-6826-3p hsa-miR-6832-3p hsa-miR-6837-3p hsa-miR-6875-3p hsa-miR-8087

microRNA set: STARD3NL
